pentosyltransferase activity
Gallus gallus, Gene Ontology annotations

Catalysis of the transfer of a pentosyl group from one compound (donor) to another (acceptor).

Identifier: GO:0016763
Synonyms: transferase activity, transferring pentosyl groups
Parent terms: is a glycosyltransferase activity
Child terms with annotated genes: NAD+ poly-ADP-ribosyltransferase activity (25); amidophosphoribosyltransferase activity (1); nicotinate-nucleotide diphosphorylase (carboxylating) activity (1); orotate phosphoribosyltransferase activity (1); purine-nucleoside phosphorylase activity (3); tRNA-guanosine(34) queuine transglycosylase activity (2); pyrimidine-nucleoside phosphorylase activity (3); NAD+-dinitrogen-reductase ADP-D-ribosyltransferase activity (1); xylosyltransferase activity (11); nicotinamide phosphoribosyltransferase activity (1); purine phosphoribosyltransferase activity (5); NAD DNA ADP-ribosyltransferase activity (2); NAD+-protein mono-ADP-ribosyltransferase activity (21)
Aspect: molecular function
Evidence codes: IEA electronic annotation

Genes annotated directly: enables, IEA (6):
LOC121109235, MTAP, PNP, QPRT, UPP1, UPP2

Further genes annotated to more specific terms (49):
A0A8V0X9K0, A0A8V0ZF08, A0A8V0ZUP5, APRT, APRTL, ART1, ART1A, ART1B, ART1C, ART1D, ART1E, ART1F, ART4, GXYLT1, GXYLT2, HPRT1, KDELC1, KDELC2, LACC1, LARGE1, LARGE2, LOC769866, NAMPTP1, NEURL4, PARP1,
PARP11, PARP12, PARP16, PARP3, PARP4, PARP6, PARP8, PARP9, POGLUT1, PPAT, PRTFDC1, QNG1, QTRT2, RXYLT1, SIRT2, SIRT4, TIPARP, TNKS, TNKS2, UMPS, XXYLT1, XYLT1, XYLT2, ZAP1
